# RNF126

Organism: Homo sapiens
Source: miEAA, miRTarBase mature

microRNAs (40):
hsa-miR-1294, hsa-miR-1303, hsa-miR-3124-3p, hsa-miR-3136-3p, hsa-miR-3144-5p, hsa-miR-3191-3p, hsa-miR-3619-3p, hsa-miR-3692-3p, hsa-miR-377-5p, hsa-miR-4297, hsa-miR-4505, hsa-miR-4524b-3p, hsa-miR-4652-5p, hsa-miR-4667-5p, hsa-miR-4700-5p, hsa-miR-4710, hsa-miR-4731-5p, hsa-miR-485-5p, hsa-miR-5581-5p, hsa-miR-5787, hsa-miR-591, hsa-miR-6086, hsa-miR-655-5p, hsa-miR-663b, hsa-miR-6734-3p,
hsa-miR-6777-5p, hsa-miR-6786-3p, hsa-miR-6804-5p, hsa-miR-6810-5p, hsa-miR-6825-5p, hsa-miR-6847-5p, hsa-miR-6866-5p, hsa-miR-6873-5p, hsa-miR-6880-3p, hsa-miR-6884-5p, hsa-miR-6889-5p, hsa-miR-7108-5p, hsa-miR-7155-3p, hsa-miR-8089, hsa-miR-877-5p
